Organism: Sus scrofa
Source: miEAA, miRBase Seed family mature

microRNAs (1):
ssc-miR-9857-5p

microRNA set: GUUGGGA
